Organism: Rattus norvegicus
Source: Alliance of Genome Resources disease annotations
Evidence codes: IEA electronic annotation

Associated genes (1):
- Smarcad1 (SNF2 related chromatin remodeling ATPase with DExD box 1): implicated via orthology, IEA based on SMARCAD1 (Hsa)

Disease: BASAN syndrome
An ectodermal dysplasia that is characterized by neonatal blisters and milia and congenital absence of dermatoglyphics on the hands and feet.
Identifier: DOID:0080725
Synonyms: ADERMATOGLYPHIA WITH CONGENITAL FACIAL MILIA AND ACRAL BLISTERS, DIGITAL CONTRACTURES, AND NAIL ABNORMALITIES; ECTODERMAL DYSPLASIA, ABSENT DERMATOGLYPHIC PATTERN, CHANGES IN NAILS, AND SIMIAN CREASE; ectodermal dysplasia, absent dermatoglyphics
Parent terms: is a ectodermal dysplasia; is a Malformed Nails
